Organism: Homo sapiens
Source: Enrichr library Cancer Cell Line Encyclopedia
Set type: genes highly expressed in a cancer cell line relative to other lines
Resource: https://portals.broadinstitute.org/ccle/home

Genes (122):
ACVRL1, ADAMTSL3, APBB3, ATF6, BET1, CCDC198, CDH5, CDH6, CDV3, CFP, CLDN11, CLDN16, CP, DCAF12L1, DCDC2, DDIT3, DMGDH, DPPA2, DRC12, ECSCR, EDN1, ENTREP2, FAM3A, FGF18, FILIP1,
FNDC1, FYTTD1, GNGT1, GPR20, HDAC7, HKDC1, HOXB9, HOXD1, HOXD3, HOXD4, HPN, HSPA12B, HSPG2, IDO1, IL1A, ITGB3, JMY, KLHDC7B, KRT27, LAMC3, LAMP3, LGALS14, LOC100129098, LOC100130502, LOC100268168,
LOC100286844, LOC100505650, LOC100505746, LOC100505971, LOC100506380, LOC100506484, LOC100507540, LOC388796, LOC728723, LOC728730, LSG1, NCBP2, NRCAM, NSAP11, OSCAR, OSGIN2, PAK2, PAX2, PAX8, PDE7B, PDE9A, PDGFB, PDPN, PECAM1, PLK3,
PLVAP, RAMP2, RASL12, RASSF8, RHEX, RIMS1, RIPK2, RNF144B, RRAGB, RXFP1, SARNP, SCN8A, SELP, SENP5, SERPINB9P1, SERPING1, SESN2, SGCG, SHISA3, SHISA9, SIRT5, SLC13A3, SLC66A1LP, SLC6A9, SLCO2A1,
SNHG12, SNORA25, SOX17, SPON1, TAFAZZIN, TCN2, TGM7, TIE1, TMIE, TNFSF18, TRIM25, TRIM8, USHBP1, WNT7A, WRNIP1, YJEFN3, ZFAND3, ZNF391, ZNF425, ZNF449, ZNF662, ZNF777

Set: EFO21 OVARY
